Phenotype: Corneal scarring
Species: Homo sapiens
Database: Human Phenotype Ontology gene annotations
Identifier: HP:0000559
Parent terms: is a Corneal opacity; is a Scarring

Genes with this phenotype in their diseases (19):
- COL17A1 (collagen type XVII alpha 1 chain): Epithelial recurrent erosion dystrophy (ORPHA:293381, frequent)
- COL7A1 (collagen type VII alpha 1 chain): recessive dystrophic epidermolysis bullosa (OMIM:226600)
- CREBBP (CREB binding lysine acetyltransferase): Rubinstein-Taybi syndrome due to CREBBP mutations (ORPHA:353277, occasional)
- DST (dystonin): lethal congenital contracture syndrome 12 (OMIM:621511, 1/1); hereditary sensory and autonomic neuropathy type 6 (OMIM:614653, 2/3)
- EP300 (EP300 lysine acetyltransferase): Rubinstein-Taybi syndrome due to EP300 haploinsufficiency (ORPHA:353284, occasional)
- ERCC4 (ERCC excision repair 4, endonuclease catalytic subunit): XFE progeroid syndrome (OMIM:610965, 1/1)
- GJB2 (gap junction protein beta 2): autosomal dominant keratitis-ichthyosis-hearing loss syndrome (OMIM:148210)
- MPV17 (mitochondrial inner membrane protein MPV17): mitochondrial DNA depletion syndrome 6 (hepatocerebral type) (OMIM:256810, 2/3)
- NCAPG2 (non-SMC condensin II complex subunit G2): Khan-Khan-Katsanis syndrome (OMIM:618460, 1/2)
- NGLY1 (N-glycanase 1): Alacrimia-choreoathetosis-liver dysfunction syndrome (ORPHA:404454, occasional)
- NTRK1 (neurotrophic receptor tyrosine kinase 1): Hereditary sensory and autonomic neuropathy type 4 (ORPHA:642, very rare); hereditary sensory and autonomic neuropathy type 4 (OMIM:256800)
- OCRL (OCRL inositol polyphosphate-5-phosphatase): oculocerebrorenal syndrome (OMIM:309000)
- POLA1 (DNA polymerase alpha 1, catalytic subunit): X-linked reticulate pigmentary disorder (OMIM:301220, 7/14)
- PRDM12 (PR/SET domain 12): congenital insensitivity to pain-hypohidrosis syndrome (OMIM:616488, 15/20)
- PRDM5 (PR/SET domain 5): Brittle cornea syndrome (ORPHA:90354, occasional)
- SIX6 (SIX homeobox 6): colobomatous optic disc-macular atrophy-chorioretinopathy syndrome (OMIM:212550, 1/2)
- TGFBI (transforming growth factor beta induced): Lattice corneal dystrophy type I (ORPHA:98964, very frequent); Thiel-Behnke corneal dystrophy (OMIM:602082)
- UROS (uroporphyrinogen III synthase): congenital erythropoietic porphyria (OMIM:263700)
- ZNF469 (zinc finger protein 469): Brittle cornea syndrome (ORPHA:90354, occasional)

Genes in whose patients this phenotype was looked for and not seen (1):
- ZFHX2 (zinc finger homeobox 2): indifference to pain, congenital, autosomal dominant (OMIM:147430, 0/6)
